Organism: Gallus gallus
Source: Gene Ontology annotations
Aspect: biological process
Evidence codes: IEA electronic annotation

Genes annotated directly (3):
- GPD1: involved in, IEA
- GPD1L: involved in, IEA
- GPD1L2: involved in, IEA

GO term: glycerol-3-phosphate catabolic process
The chemical reactions and pathways resulting in the breakdown of glycerol-3-phosphate, a phosphoric monoester of glycerol.
Identifier: GO:0046168
Synonyms: glycerol-3-phosphate breakdown; glycerol-3-phosphate catabolism; glycerol-3-phosphate degradation
Parent terms: is a glycerol-3-phosphate metabolic process; is a organophosphate catabolic process; is a carbohydrate derivative catabolic process
